Short hallux
Homo sapiens, DisGeNET, all sources

UMLS: C1865992
Class: Finding

Score 0.1 to 0.3 (23):
ACVR1, BMP2, BMPR1B, GPC4, FGFR1, FGFR2, FLNA, GJA1, HOXA13, IHH, KCNJ8, LETM1, MGP, NSD2, NELFA, GDF5, NOG, ABCC9, PUF60, CHSY1, CHST11, SALL4, BHLHA9
